Organism: Mus musculus
Source: Gene Ontology annotations
Aspect: biological process
Evidence codes: IBA biological aspect of ancestor; IEA electronic annotation; IMP mutant phenotype; ISO sequence orthology; ISS sequence or structural similarity

Genes annotated directly (16):
- Camsap3 (calmodulin regulated spectrin-associated protein family, member 3): involved in, ISS; IEA; ISO
- Ctnna1 (catenin alpha 1): acts upstream of or within, IMP PMID:22411810
- Dsc2 (desmocollin 2): involved in, IMP PMID:33596089; ISS; IEA; ISO
- Dsc3 (desmocollin 3): involved in, IMP PMID:18682494
- Dsp (desmoplakin): acts upstream of or within, ISO PMID:27892606 | involved in, ISS; ISO
- Ihh (Indian hedgehog): acts upstream of or within, IMP PMID:18582859
- Itgb5 (integrin beta 5): involved in, ISO
- Pkp3 (plakophilin 3): involved in, IMP PMID:18079750
- Plekha7 (pleckstrin homology domain containing A7): involved in, ISS; IBA; ISO
- Popdc1 (popeye domain cAMP effector 1): involved in, ISS; IBA; IEA; ISO
- Popdc2 (popeye domain containing 2): involved in, IBA
- Popdc3 (popeye domain containing 3): involved in, IBA
- Serpinb8 (serine (or cysteine) peptidase inhibitor, clade B, member 8): involved in, IEA; ISO
- Srf (serum response factor): acts upstream of or within, IMP PMID:20047077
- Svep1 (sushi, von Willebrand factor type A, EGF and pentraxin domain containing 1): acts upstream of or within, ISO PMID:27892606
- Vcl (vinculin): involved in, ISO

Genes annotated directly: involved in, ISS; ISO (4):
- Dsg1c (desmoglein 1 gamma)
- Dsg1b (desmoglein 1 beta)
- Dsg1a (desmoglein 1 alpha)
- Kifc3 (kinesin family member C3)

Further genes annotated to more specific terms (7):
- Ccn3 (cellular communication network factor 3)
- Cyp1b1 (cytochrome P450, family 1, subfamily b, polypeptide 1)
- Kit (Kit proto-oncogene receptor tyrosine kinase)
- Thbs1 (thrombospondin 1)
- Thbs2 (thrombospondin 2)
- Thbs3 (thrombospondin 3)
- Thbs4 (thrombospondin 4)

GO term: epithelial cell-cell adhesion
The attachment of an epithelial cell to another epithelial cell via adhesion molecules.
Identifier: GO:0090136
Parent terms: is a cell-cell adhesion
Child terms with annotated genes: endothelial cell-cell adhesion (6); melanocyte adhesion (1)
